# diencephalon

Organism: Homo sapiens
Source: Harmonizome dataset TISSUES Experimental Tissue Protein Expression Evidence Scores
Set type: tissue
Association: protein-tissue associations by integrating evidence from experimental studies
Measurement: association by data aggregation

The posterior subdivision of the forebrain. (BRENDA Tissue and Enzyme Source Ontology, BTO_0000342)

Genes (705):
TTR, HSP90B1, HSP90AA1, SPARCL1, LDHB, RPL13A, NEFM, MBP, MRFAP1, ATP5PD, STMN1, YWHAH, GFAP, ATP1B1, HSPA8, HSP90AB1, NDUFS5, UBC, CALM2, YWHAE, SNORA29, HPCAL4, ZEB2, FIP1L1, PGAM4,
DDX42, ACTG1, SMAP2, PPP1R9B, SCN2A, MOCS2, CLU, RAB1A, SRP14, NME7, PNMA2, PNMA1, AKT3, DYNC1H1, RNPS1, WTAP, RUNDC3A, DPEP1, RAB13, MDH1, RTN3, KPNB1, RTN4, QKI, C11orf58,
G3BP2, NME1, TMA7, RETSAT, COX4I1, CFL1, LDHA, CRYAB, DNM1, PTMS, GOLGA7, GJA1, TMEM14B, ZMAT2, SAP18, NTRK2, CLNS1A, SRSF5, NDRG4, NDRG3, NDRG2, HABP4, NCALD, CD99, MLLT11,
C1orf56, TERF2IP, AKAP12, BNIP3, SCG2, SARAF, SCG3, SCG5, RPL41, FMNL2, SEPTIN4, NFE2L1, PDE6H, ATP6V1A, ATP6V1F, SPOCK3, ST13, SEPTIN2, SEPTIN7, PPP3R1, LUC7L2, RPL39, POLR3GL, CD63, PLP1,
CHL1, PFDN5, PFDN2, PFDN1, TRIM44, SPP1, RAB2A, RPL38, PCDH9, EIF4G2, GAPDH, TPM3, TPM4, CD74, CA11, NDUFV2, PLK2, S100A1, MTURN, TAX1BP1, LGALS3, MRPL20, DNAJA4, DNAJA1, DNAJA2,
CLCN3, TTC1, CYRIA, S100A9, NAPB, ACTR2, MSI2, SLC44A1, GNAS, CAMSAP2, PPP1R7, VCP, RPL34, LUC7L3, NUDT3, CDC42, CHGB, RPP38, OLFM1, CNN3, EML6, GRIA2, MEF2C, RPLP2, PSMC2,
PSMC1, FAM3C, NUP210L, PJA2, KTN1, RPLP0, RPLP1, PGAM1, FABP5, RPL27A, ASMT, NDUFA1, NDUFA5, COXFA4, TSC22D1, SARS1, RPL30, RPL32, PSIP1, MOAP1, ATP1B2, CCT3, SNAP25, MFAP1, YWHAZ,
PLEKHB2, PLEKHB1, VAMP2, RPL35, RPSA, HSPA4, HSPA5, HSPA2, RAB3C, GOLM1, DSTN, TSPAN3, IFTAP, HSPA9, HNRNPDL, VDAC1, RPS6, RPS7, USP48, KIF5C, KIF5B, KIF5A, RPS4X, DYNLRB1, BAALC,
F3, FAM107A, CCDC47, CNTN1, ARL8B, SFPQ, DDX17, STARD7, PGRMC1, TUBA4A, CST3, TAF15, TAF13, RPS27A, GPM6B, GPM6A, RTL8C, NDN, SYT11, CDC50A, RPL24, GNGT1, EIF4H, YPEL5, SPTAN1,
AK5, C9orf78, CLDN11, AHCYL1, APLP2, EIF4B, BLCAP, BTBD1, TMOD2, ALDOC, ALDOA, MT3, STATH, HTATSF1, COA8, PITHD1, TPT1, PEA15, ADD1, SF3B2, SLC1A3, SLC1A2, SEM1, RPL22, RPL23,
RPL26, STX1B, IK, RCVRN, KIFBP, ACTA2, CNP, ELOVL5, STMN2, STMN4, NDUFB10, RPL27, LAP3, SMARCA5, RDX, RAB11A, COX6B1, EIF4A2, RPS18, RPS15, RPS17, RPS11, PARK7, HPRT1, SUB1,
PAK3, PAK1, CLIP3, ARF3, CSDE1, AP2M1, VIM, RPS12, RPS13, GNAI2, ATP9A, C1orf216, RPL36A, ZNF91, TAOK1, ATP5MG, NUCLEOLIN, ATP6V1B2, CLTC, SULT4A1, ASPHD1, COX7C, NARS1, RBBP7, FEZ1,
U2AF1, EEF2, HINT1, DNAJC7, TMSB4XP8, ARPC3, S100B, CLSTN1, GABARAPL2, GABARAPL1, TCF25, TUBB2B, TUBB2A, BPHL, ATP2B1, IDS, NGRN, PTN, PPP2CB, SRP9, PPP1CB, SPAG7, PPM1B, ELOC, HNRNPA2B1,
A2M, HDGFL3, RPL15, RPL14, PRKCB, ENY2, STXBP1, MIR1244-1, HLA-DRA, ACP1, RPL17, RPL11, RANBP1, MIF, NDUFC2, NSF, MORF4L2, RABEP1, RPL19, RPL13, PTP4A2, ARPP19, RPS25, RPS24, RPS27,
CLDND1, COX6C, NEDD8, ANP32A, ANP32CP, RPS23, RPS20, RPS28, OS9, PCMT1, PEBP1, ATP6V1E1, COX6A1, TMSB4X, KIF3A, RPS29, ANP32B, SERPINA3, RTRAF, MORF4, SNORD1C, DYNLL2, DYNLL1, ENO2, SSB,
CDCA3, NSA2, DDX24, ZCCHC17, HCFC1R1, SOD1, SOD2, FOS, VTI1B, RPL37A, CAPZA2, DST, ECRG4, HNRNPU, APP, SV2B, UBQLN1, FTH1, ETNPPL, AQP4, QDPR, PCP4, EDF1, DRC8, MT2A,
PSMD7, PSAP, B2M, ZC3H13, UBE2L3, MAN1A2, RABGGTB, DKK3, PSMD1, JAKMIP1, ITM2B, OAZ2, HMGCS1, PINK1, SERINC3, SERINC1, H4C5, HNRNPD, HNRNPC, OAZ1, URI1, RPL8, KIF21A, CAMK2A, RPL7,
SCD, RPL5, RPL4, RPL6, RPL9, TMED9, AARS1, AIF1, HLA-B, CPLX2, CYFIP2, NUCKS1, RSRC2, MGP, DYNC1I2, EPB41L2, BEX3, EZR, GDI2, TUBA1A, TUBA1B, MEAF6, RTN1, MPC2, TRMT112,
TMEM258, COX5B, EPB41L3, MAP1B, BEX4, BEX5, PSMB2, PSMB6, CHMP5, RPL36AL, CALM1, CALM3, BEX2, BEX1, PPP3CA, MAP1A, RPL17P9, GHITM, ENO1, SYP, SYT1, MTCH1, PPP3CB, VMP1, STOM,
HK1, CFDP1, LLPH, FGF1, PPIA, PPIG, YWHAG, YWHAB, YWHAQ, TSR2, TF, DCTN1, SERPINI1, MAP2, GADD45B, GADD45A, C1QBP, HNRNPR, RAN, RPS4Y1, BASP1, CNBP, YBX1, BLOC1S1, CDK2AP1,
RGS4, TLE5, ARCN1, PPA1, PFN2, VSNL1, HSPD1, TPI1, STRAP, NUDC, C18orf32, TSPYL2, FXR1, SCD5, GLUL, CTSB, CALR, DBNDD2, HNRNPUL2, HNRNPH2, HNRNPH3, HNRNPH1, RAB7A, LANCL1, UCHL1,
GNB1, PAIP2, DDAH1, KIF1A, SPARC, GPRASP1, EEF1B2, NRGN, NEFH, NEFL, MAP4K4, KIF1B, CAMK2N1, THY1, SAR1B, PRKAR1A, ARL6IP1, NCAM2, PIK3R1, BCAS1, BCAS2, LAMP1, NDFIP1, UQCRH, CAPZB,
RPL35A, HTN3, CBR1, EIF3A, EIF3L, EIF3H, TOMM7, AHSA1, ATP6V0C, CIRBP, DPYSL2, TCEAL2, TCEAL3, DEMA1, MYL6, MANF, SH3GL2, SH3GL3, RBM39, TCEAL7, TCEAL5, TCEAL4, ATP1A1, ATP1A2, ATP1A3,
GRP, FBXL16, ATP2A2, GOLIM4, CDR1, NDUFB8, NDUFB9, TPH1, RAC1, HSPE1, ZNF483, GPRC5B, RBP3, PRDX1, PPP5C, LRTM1, SET, SETD3, ANK2, VEGFB, ENC1, GADD45GIP1, RPL31, RPL37, TOMM20,
RBFOX2, DBI, CHN1, UBE2D3, CHMP2A, TAF7, ATP5IF1, PRNP, SPTBN1, MGST1, ATP5F1A, TMSB10, ZMYND11, MYL12B, RAP1B, NAP1L1, NAP1L2, APOD, OMG, SARNP, PITPNB, MRPS28, PMP2, ATP5PF, ATP5ME,
ATP5PO, CCDC3, ATP5F1E, NHERF2, CPE, CMTM1, GNG3, SPATA33, NAP1L3, H3-3B, NSG2, RAD21, SHTN1, ARMCX3, PAFAH1B1, PAFAH1B2, ACTB, UBB, HSP90AB2P, TMX4, EXOC6B, SECISBP2L, MRFAP1L1, CLIC4, OGA,
PKM, SBDS, PAQR6, SEC11C, TBCA, PTGDS, RAPGEF4, SKP1, PEG10, OGFRL1, DDX5, CANX, NRBP1, CFAP36, BRD7, RPS9, COX7A2, ATP6V0E2, RPS3A, HTRA1, LAPTM4B, EIF1, GRTP1, H3-5, CADM1,
SYT4, NDUFB4, CHN2, CKB, PFKM, SNX32, JUND, SELENOW, NME2, ERP29, MXRA7, CHCHD2P9, COX8A, ARL6IP5, ATP5PB, RPS15A, ACLY, HMGN3, SERPINF1, MYL6B, TSPAN13, SPOCK1, ATP5F1B, PTPRN, APMAP,
HSPB8, TMEM59, PCBP4, SPON2, AMPD2
